Relations of Homo sapiens TSNAX in MSigDB transcription factor motif sets, through Pathway Commons

TSNAX has its expression controlled by POU2F1.